Set: hsa-miR-3651
Species: Homo sapiens
Database: Harmonizome dataset TargetScan Predicted Nonconserved microRNA Targets
Link: http://www.targetscan.org/cgi-bin/targetscan/vert_70/targetscan.cgi?mirg=hsa-miR-3651
Set type: microRNA
Association: target gene-microRNA associations predicted using nonconserved miRNA seed sequences
Measurement: association by computational motif search

Genes (165):
CHML OLFML2A HEY1 NPSR1 RPGR DPPA3 TMPRSS12 DCP2 DUT P2RX7 TC2N ABITRAM PRRC1 TOPBP1 HRG RCN2 ZHX1 KLHL20 PARD3B ACHE RS1 KCNJ1 ZNF229 IP6K3 PMAIP1
FLG2 PTGS1 CACNA1G ZXDC NEU3 KSR1 NUDT8 THUMPD3 C22orf39 APH1A RPUSD2 CDK12 TAX1BP3 TCP11L1 MYL9 RPUSD4 ADAM17 XRRA1 KLHL27 GYPE C11orf16 NASP SON PLEKHF2 ASPN
PITHD1 RDH12 TCEA1 SNTN RBMXL1 AHCY RIT1 GNAI3 APRG1 PTCD3 TNFSF9 TPP1 VAV3 SRRM3 GABRG2 MED13 CAMTA1 FMOD CLDN8 SLC6A8 STARD4 RILPL1 NOL6 STAM KDM4B
TMEM220 POLR1F ST3GAL3 CAMK2N1 F5 MARF1 ANKRD18A FEZ1 FBXO4 SEL1L AK4 CYBRD1 SEPTIN3 USP32 CCDC144A VAC14 B3GNT5 ZNF746 RPL28 TMED7 HS2ST1 CD47 TRMT5 RABEP1 CPED1
ZDHHC9 GPR160 MSH2 NUDT4 ACAP2 WDFY4 HSPA13 POLR3D SDE2 BRD8 ZNF772 RHEB MCIDAS AGFG1 AQP6 NT5C2 COLGALT2 KCNJ15 ATP6AP2 VNN2 LARGE1 CCR6 ZNF528 C21orf91 COX11
EIF2AK3 ERC2 PPP2R3A THRSP ATXN3 PTGER4 SEC63 KIFC1 GNPDA1 VAX1 PMP2 VBP1 AMFR CRISP3 STX11 CFAP65 KCTD4 POTEC APEH BCCIP ABCD2 SPRYD7 RALGAPB ZSCAN30 ZNF501
SGSM2 NTRK2 RFX4 RNLS ITPR2 LGALSL SPAG1 CNNM3 EDA2R FXN CLDN2 NRG1 SGTB PDCD11 NOS3
